GO term: acyl carrier activity
Species: Aspergillus nidulans FGSC A4
Database: Gene Ontology annotations
Description: Binding an acyl group and presenting it for processing or offloading to a cognate enzyme. Covalently binds the acyl group via a phosphopantetheine prosthetic group and mediates protein-protein interactions with the enzyme conferring specificity. The acyl carrier protein (ACP) presents substrates to enzymes involved in fatty acid biosynthesis or in polyketide secondary metabolite biosynthesis.
Identifier: GO:0000036
Synonyms: ACP phosphopantetheine attachment site binding involved in fatty acid biosynthetic process
Parent terms: is a ACP phosphopantetheine attachment site binding; is a phosphopantetheine-dependent carrier activity
Aspect: molecular function
Evidence codes: IBA biological aspect of ancestor

Genes annotated directly (1):
- acpA (acyl carrier protein): enables, IBA
